larval EL neuron
Drosophila melanogaster, Alliance of Genome Resources curated wild-type expression

Larval primary interneuron that expresses even-skipped and has its soma in the ventrolateral cortex of the ventral nerve cord (Patel et al., 1989; Wang et al., 2022). It is produced by a type 0 division of neuroblast NB3-3 (Wang et al., 2022). There are approximately 5 of these cells per thoracic hemineuromere and around 9 per abdominal hemineuromere (Schmidt et al., 1997).

Identifier: FBbt:00001572
Synonyms: EL interneuron; ELC; Eve+ lateral neuron; eve-lateral neuron; eve-positive lateral interneuron
Parent terms: is a lineage NB3-3 primary interneuron; is a Notch OFF hemilineage primary neuron; is a larval interneuron

Genes expressed here (11):
- pdm2 (POU domain protein 2): (embryonic stage 16, in situ reporter) PMID:35031555; (embryonic stage 17(iii), in situ reporter) PMID:35031555; 6 more
- eve (even skipped): (first instar larval stage, in situ reporter) PMID:26439528; (embryonic stage, in situ reporter) PMID:22081160; 3 more
- acj6 (abnormal chemosensory jump 6): (embryonic stage, transcript expression) PMID:1673230
- run (runt): (embryonic stage, immunohistochemistry) PMID:1811938
- Kr (Kruppel): (embryonic stage 17, immunohistochemistry) PMID:18948419
- kn (knot): (embryonic stage 15, in situ reporter) PMID:21695052
- cas (castor): (embryonic stage 17, immunohistochemistry) PMID:22219354
- ChAT (Choline acetyltransferase): (first instar larval stage, in situ reporter) PMID:26439528
- nab (nab): (larval stage, immunohistochemistry) PMID:18948419
- per (period): (embryonic stage 17, in situ reporter) PMID:20558325; (embryonic stage 16, in situ reporter) PMID:20558325
- cmpy (crimpy): (embryonic stage 14, RNA in situ) PMID:21750037
